Organism: Homo sapiens
Source: DisGeNET, all sources
Class: Disease or Syndrome

Score 0.3 or more (1):
- DCAF17 (DDB1 and CUL4 associated factor 17)

Score 0.1 to 0.3 (1):
- METTL8 (methyltransferase 8, tRNA N3-cytidine)

Score below 0.1, mostly text-mined (7):
- TIMM8A (translocase of inner mitochondrial membrane 8A)
- NF1 (neurofibromin 1)
- PLA2G1B (phospholipase A2 group IB)
- YWHAZ (tyrosine 3-monooxygenase/tryptophan 5-monooxygenase activation protein zeta)
- ATP6V0A2 (ATPase H+ transporting V0 subunit a2)
- C19orf12 (chromosome 19 open reading frame 12)
- PLB1 (phospholipase B1)

Disease: Woodhouse Sakati syndrome
UMLS: C0342286
